# Jun transcription factor family (JUN)

Organism: Homo sapiens
Source: HGNC gene groups

Members (3):
- JUN (Jun proto-oncogene, AP-1 transcription factor subunit)
- JUNB (JunB proto-oncogene, AP-1 transcription factor subunit)
- JUND (JunD proto-oncogene, AP-1 transcription factor subunit)

Identifier: HGNC group 1257
Parent terms: subgroup of AP-1 transcription factor subunits
